Organism: Homo sapiens
Source: Harmonizome dataset TargetScan Predicted Nonconserved microRNA Targets
Set type: microRNA
Association: target gene-microRNA associations predicted using nonconserved miRNA seed sequences
Measurement: association by computational motif search

Genes (540):
HBS1L, SEH1L, SUCNR1, ANGPTL7, PYCR1, TXNDC9, ATP6V0A2, TMTC3, CASP6, ANO5, COMMD5, TRIM32, DLG1, IQCJ, APLF, LSS, SF3A3, SLC11A2, DPH6, RFX2, BBIP1, RIOK2, IL18RAP, GPR12, RNLS,
SDAD1, ADGRA2, BTBD1, PATE4, FRG1, LYRM1, ARG2, GPBP1, CRBN, ZNF785, PABIR2, IPO4, STKLD1, TPK1, ARAP2, DEPTOR, NSD3, MGME1, MAMSTR, BTD, LRGUK, RTCB, DSC2, UBIAD1, MLANA,
PAPSS1, RAB31, TEDDM1, NR5A2, VAT1L, AKAP19, MIS12, IL10RB, NAAA, H2BC6, CDKN1A, ATG4C, FNBP1L, GIPC2, PTHLH, ELMOD3, ATPAF1, FRMD7, ZNF559, CNTF, PNP, DNAAF4, LARP6, CHM, PRMT5,
HEATR1, MAX, TPM1, WDR49, TRNP1, SDHC, VCF2, MSN, SLC15A5, PRR5L, TOPBP1, MOB3B, NHLRC1, NINL, FBXO40, ALAD, PAX3, CRISP1, PTPRB, NOS3, CTRB2, EXOC2, STING1, SELENOM, GXYLT1,
GOLM2, ANKRD13C-DT, PTGER4, OGFOD2, ARHGEF5, PID1, WSB1, GET1, DCP1B, PDZD7, KIF17, MRGPRX2, C3orf70, TNFAIP2, GOSR2, PARP1, MAP3K11, MTFR1, TUBGCP3, PARVA, CAPN9, IFNAR2, PTCHD1, CASP10, ZNF639,
KCNT2, ARHGAP1, EIF4A2, HDDC2, OLFML1, AIP, SMIM20, DUOX1, GBP4, WDPCP, C1QTNF3, PDCD10, PIKFYVE, SPG21, TPP1, TPD52, EFHD1, CASP9, RAD50, BCLAF1, SPATC1L, EFCAB13, IFT54, ASCC3, SPARC,
PABPC1L, ZNF184, XYLT1, TBX10, HTR3B, CBLB, MBP, SNRPE, ALDH3B1, XAF1, ADRB2, HEATR5A, TENT4B, BTNL9, NT5E, SETD3, ASCC1, RAB27A, TEX28, CXCL2, TRIM5, MFSD8, ZNF74, JPT1, SLC26A9,
BAIAP2L1, STAT2, ZNF540, RHOU, GAGE1, GRM1, MS4A10, CRIPT, ASXL1, ALG5, RABIF, NRBF2, MIER1, GSTM2, GAS2, ZNF432, PRELP, KLK11, CARNMT1, GSTM1, NUFIP1, SLC46A3, ZNF665, SLC18A1, HPS4,
SERPINB5, GSTM4, PDLIM2, TP53TG3, GOLGA4, GLT1D1, PDLIM5, FEM1A, RBM15B, CXCL1, LRRC69, TCTN3, METTL14, MS4A1, LIF, RNF170, TUBA8, PCDH18, HR, TP53TG3C, KIF3C, RAPGEF3, CBX1, SLC30A10, STPG4,
ZDHHC16, SLC26A4, GNAT1, DAD1, SLC3A2, CDC42BPG, TP53TG3B, ERAL1, GATA3, BMP6, PGBD2, MLF2, SIGLECL1, UBE2E1, SCP2, SEC23IP, TMEM74, ESS2, LARS2, AZI2, GPX8, USP25, HMGN5, RCBTB1, NCOR1,
MZT1, ADPRHL1, KIR2DL4, TAF9B, FSIP1, YIPF5, SNX33, FBXO33, TRIM21, ADNP, ACKR1, FDFT1, CDC14A, PRIM1, AP1S1, C2orf15, DFFA, TBC1D9B, IL1B, MPZL2, PGM1, DIDO1, NUP98, TTC22, CDK20,
SLC9B2, CTXN2, ABCF2, PNPLA8, CDKL4, RHOQ, RRM2, TAF1A, RTL10, LOC200726, MANEA, CREBL2, RPTOR, PLEKHG2, MCM8, DTL, ZNF706, STAC, TMEM237, NBN, MRPL17, EPCAM, GPATCH1, ERV3-1, GLO1,
LRRC10, FBXO30, EYS, LURAP1, USP40, DNAJC25-GNG10, SURF1, GNG10, ELFN1, MICAL2, STOM, ARPP21, AKAIN1, RMI1, RRP15, CYTH2, SEPTIN6, ZCCHC4, HSF5, ROR1, NEDD4, GSR, GBP5, RBM12, DYNC1LI1,
CSN3, MARCHF5, GTF2H5, KRT13, GPC1, MOSPD2, MORC4, BPNT2, PHKA2, CAPNS2, SKAP1, RAP1GAP, MYLK3, MAGEA11, MYCBP2, CLEC4E, MMACHC, PHF20L1, MXRA7, FRA10AC1, RAD52, UQCR11, WASF1, TBXA2R, FAM114A1,
CD86, ABCB1, NOS2, LRIG3, SLC19A1, PROX1, TMED7-TICAM2, POGK, HACE1, SACM1L, CLDN5, DSC1, TSPYL1, PRDM4, KRTAP4-2, MPL, KLHL30, SULT4A1, TM2D2, HNF4A, CHMP4A, CGA, ZNF624, KLHL2, F2RL2,
SPTSSB, CAPZA1, KLF5, ZNF418, RPP25L, ULBP2, NRIP1, ATPSCKMT, NF1, CA5B, FZD5, F8, MNS1, CLXN, NEFL, GATC, VPS26A, ARHGAP32, ATL2, MAP3K20, HECW1, GPR83, IL5RA, TM9SF2, NEU1,
MTNAP1, FLJ22184, SATB2, EDIL3, NOC3L, PDIA3, RIOK1, GNRHR, ADORA2B, SH2D2A, MOB3C, FGFR2, PTPN21, LIFR, SMIM14, RHBDD2, WDR36, STX18, SLC19A4P, SLC2A8, LHPP, CDKN2A, GHITM, MKNK2, TLCD4,
IP6K2, AMPH, IRAK3, NABP1, DEDD, DDB1, MISP, NUP50, PYGB, GDE1, ADAMTS19, TRAM1, SULF2, ZBED11, FCF1, DDX52, ERLIN2, RRAD, NEK5, IKBKB, PCTP, GPRIN3, ANKRD12, SPRING1, BMP7,
STAU2, NR2E3, SFTPB, SLC7A5, FNDC3B, NOLC1, ZNF185, FBLN7, CCND2, SEC31B, BIRC3, TRAF3IP3, FCRL4, PTGER3, FBXO22, RPAIN, ATP5F1C, ZC3H15, DYNC1I1, TMEM167A, IL23R, BEND2, MARVELD3, MMP28, KRT74,
PIP5K1B, CYP17A1, CCDC137, EEPD1, SLC2A2, SLC1A2, EMB, SOX9, GCNT4, ZKSCAN5, NASP, CNOT7, MAGEA5P, KCNK9, TADA1, GAPVD1, ALPK3, ZFP91, PABPC4L, PRMT8, PXMP4, ING1, AQP3, ANTXR2, ZBTB10,
DDX10, PRR23A, MAPK1, PPP2CB, LOC100533997, CD300LG, ARHGEF9, TPST1, NMUR1, GTF3C2, ZNF318, CMTM7, CLDN23, PPP5D1P, ZFYVE26, IL21R, ENTPD3, SURF4, ABRAXAS2, LIAT1, ZNF2, SMIM8, SLC25A43, IFNGR1, TSPYL4,
B4GALNT2, ADGRF2P, PEX11B, STMP1, JAM3, IGF1, HEYL, HEPHL1, CD14, CCDC97, TRIM13, PRDX6, TLR7, ZNF347, YWHAZ

Gene set: hsa-miR-3714
Link: http://www.targetscan.org/cgi-bin/targetscan/vert_70/targetscan.cgi?mirg=hsa-miR-3714
